regulation of aldosterone biosynthetic process
Homo sapiens, Gene Ontology annotations

Any process that modulates the frequency, rate or extent of the chemical reactions and pathways resulting in the formation of aldosterone.

Identifier: GO:0032347
Parent terms: is a regulation of ketone biosynthetic process; is a regulation of aldosterone metabolic process; is a regulation of steroid hormone biosynthetic process; is a regulation of alcohol biosynthetic process
Regulates: regulates aldosterone biosynthetic process
Child terms with annotated genes: negative regulation of aldosterone biosynthetic process (4); positive regulation of aldosterone biosynthetic process (3)
Aspect: biological process
Evidence codes: IMP mutant phenotype

Genes annotated directly (1):
- CLCN2 (chloride voltage-gated channel 2): involved in, IMP PMID:29403011

Further genes annotated to more specific terms (7):
- BMP5 (bone morphogenetic protein 5)
- REST (RE1 silencing transcription factor)
- BMP6 (bone morphogenetic protein 6)
- BMP2 (bone morphogenetic protein 2)
- WNT4 (Wnt family member 4)
- DAB2 (DAB adaptor protein 2)
- DKK3 (dickkopf Wnt signaling pathway inhibitor 3)
